Organism: Homo sapiens
Source: DGIdb

Targets (4):
- ACP5 (acid phosphatase 5, tartrate resistant): NCI
- BAX (BCL2 associated X, apoptosis regulator): NCI
- CSF1R (colony stimulating factor 1 receptor): GuideToPharmacology
- ITGA5 (integrin subunit alpha 5): NCI

Compound: M-CSF
